Organism: Homo sapiens
Source: Harmonizome dataset DGIdb Drug Targets 2026
Set type: drug
Association: protein-drug associations by data aggregation and curation
Measurement: association by data aggregation

Genes (25):
- AHSA1 (activator of HSP90 ATPase activity 1)
- CSNK1G3 (casein kinase 1 gamma 3)
- PTK6 (protein tyrosine kinase 6)
- CSNK1G1 (casein kinase 1 gamma 1)
- CSNK1G2 (casein kinase 1 gamma 2)
- CSNK1A1 (casein kinase 1 alpha 1)
- IKBKB (inhibitor of nuclear factor kappa B kinase subunit beta)
- CSNK1D (casein kinase 1 delta)
- MAP3K20 (mitogen-activated protein kinase kinase kinase 20)
- FRK (fyn related Src family tyrosine kinase)
- MINK1 (misshapen like kinase 1)
- MAPK11 (mitogen-activated protein kinase 11)
- SLK (STE20 like kinase)
- MAP4K5 (mitogen-activated protein kinase kinase kinase kinase 5)
- PRKD2 (protein kinase D2)
- PRKD3 (protein kinase D3)
- MAP4K4 (mitogen-activated protein kinase kinase kinase kinase 4)
- MAPK9 (mitogen-activated protein kinase 9)
- MAPK14 (mitogen-activated protein kinase 14)
- ERBB4 (erb-b2 receptor tyrosine kinase 4)
- MAPK8 (mitogen-activated protein kinase 8)
- FLT4 (fms related receptor tyrosine kinase 4)
- ALK (ALK receptor tyrosine kinase)
- KDR (kinase insert domain receptor)
- EGFR (epidermal growth factor receptor)

Gene list: TAK-715
Link: https://dgidb.org/results?searchType=drug&searchTerms=TAK-715
